Organism: Homo sapiens
Source: Human Phenotype Ontology gene annotations (part 2 of 3)

Genes with this phenotype in their diseases, continued:
- PRKRA: dystonia 16 (OMIM:612067, 2/7)
- MYO5B: cholestasis, progressive familial intrahepatic, 10 (OMIM:619868, 2/5)
- NR0B1: X-linked adrenal hypoplasia congenita (OMIM:300200, 2/10)
- NKX2-1 (NK2 homeobox 1): hereditary progressive chorea without dementia (OMIM:118700, 2/4)
- PANK2: pantothenate kinase-associated neurodegeneration (OMIM:234200, 4/15)
- NDUFAF6: mitochondrial complex I deficiency, nuclear type 17 (OMIM:618239, 4/4)
- RNF170: spastic paraplegia 85, autosomal recessive (OMIM:619686, 9/9)
- GLRA2: intellectual developmental disorder, X-linked, syndromic, Pilorge type (OMIM:301076, 2/2)
- VPS16: dystonia 30 (OMIM:619291, 2/18)
- RPS19: Diamond-Blackfan anemia 1 (OMIM:105650, 2/10)
- ABHD12: PHARC syndrome (OMIM:612674, 5/18)
- ZNF862: gingival fibromatosis 6 (OMIM:620999, 2/4)
- ARG1 (arginase 1): arginase deficiency (OMIM:207800, 1/1)
- CSF3R: autosomal recessive severe congenital neutropenia due to CSF3R deficiency (OMIM:617014, 1/4)
- ASPNAT: N-acetylaspartate deficiency (OMIM:614063, 1/1)
- ANTXR2 (ANTXR cell adhesion molecule 2): hyaline fibromatosis syndrome (OMIM:228600, 8/30)
- TRNT1: retinitis pigmentosa and erythrocytic microcytosis (OMIM:616959, 1/3); congenital sideroblastic anemia-B-cell immunodeficiency-periodic fever-developmental delay syndrome (OMIM:616084, 1/12)
- STN1: cerebroretinal microangiopathy with calcifications and cysts 2 (OMIM:617341, 1/2)
- C1QC: C1q Deficiency 3 (OMIM:620322, 1/2)
- SIN3A: chromosome 15q24 deletion syndrome (OMIM:613406, 1/10)
- SNORD118: leukoencephalopathy with calcifications and cysts (OMIM:614561, 7/37)
- TUSC3 (tumor suppressor candidate 3): intellectual developmental disorder, autosomal recessive 7 (OMIM:611093, 2/2)
- SERPING1 (serpin family G member 1): hereditary angioedema with C1Inh deficiency (OMIM:106100, 2/2)
- CC2D1A: intellectual developmental disorder, autosomal recessive 3 (OMIM:608443, 10/10)
- SLC22A5: systemic primary carnitine deficiency disease (OMIM:212140, 5/5)
- CEP290: Senior-Loken syndrome 6 (OMIM:610189, 2/2)
- HMBS: ENCEPHALOPATHY, PORPHYRIA-RELATED (OMIM:620704, 1/1); LEUKOENCEPHALOPATHY, PORPHYRIA-RELATED (OMIM:620711, 2/3)
- EMC10: neurodevelopmental disorder with dysmorphic facies and variable seizures (OMIM:619264, 2/2)
- TECPR2: hereditary spastic paraplegia 49 (OMIM:615031, 5/5)
- TPP2: immunodeficiency 78 with autoimmunity and developmental delay (OMIM:619220, 2/2)
- TBC1D8B (TBC1 domain family member 8B): nephrotic syndrome, type 20 (OMIM:301028, 1/6)
- REL: immunodeficiency 92 (OMIM:619652, 2/2)
- CYBB: granulomatous disease, chronic, X-linked (OMIM:306400, 1/1)
- GFPT1: congenital myasthenic syndrome 4C (OMIM:608931, 1/1); congenital myasthenic syndrome 12 (OMIM:610542, 1/4)
- GNS: mucopolysaccharidosis type 3D (OMIM:252940, 3/4)
- FBN1: ectopia lentis 1, isolated, autosomal dominant (OMIM:129600, 6/8)
- FOXE3: congenital primary aphakia (OMIM:610256, 4/7)
- CD55: protein-losing enteropathy (OMIM:226300, 5/9)
- MTMR14: autosomal dominant centronuclear myopathy (OMIM:160150, 3/4)
- BAIAP2: developmental and epileptic encephalopathy 120 (OMIM:621468, 3/6)
- ELFN1: Dursun-Ozgul neurodevelopmental syndrome (OMIM:621344, 2/10)
- ACTC1: dilated cardiomyopathy 1R (OMIM:613424, 1/5)
- PLEKHM1: osteopetrosis, autosomal dominant 3 (OMIM:618107, 1/1)
- SIL1: Marinesco-Sjogren syndrome (OMIM:248800, 3/5)
- DPYD: dihydropyrimidine dehydrogenase deficiency (OMIM:274270, 6/18)
- KLC4: early-childhood-onset neurodegeneration with retinitis pigmentosa, sensorineural hearing loss, and demyelinating peripheral neuropathy (OMIM:621129, 3/3)
- RNF216 (ring finger protein 216): cerebellar ataxia-hypogonadism syndrome (OMIM:212840, 1/12)
- KMT2A: Wiedemann-Steiner syndrome (OMIM:605130, 1/1)
- NHEJ1: Cernunnos-XLF deficiency (OMIM:611291, 4/10)
- EXPH5: epidermolysis bullosa simplex 4, localized or generalized intermediate, autosomal recessive (OMIM:615028, 3/3)
- CLN8: neuronal ceroid lipofuscinosis 8 (OMIM:600143, 1/6)
- ANKH: craniometaphyseal dysplasia, autosomal dominant (OMIM:123000, 2/5)
- UNG (uracil DNA glycosylase): hyper-IgM syndrome type 5 (OMIM:608106, 2/2)
- NKX6-2: spastic ataxia 8, autosomal recessive, with hypomyelinating leukodystrophy (OMIM:617560, 5/17)
- NEK8: polycystic kidney disease 8 (OMIM:620903, 4/19)
- RDH12: Leber congenital amaurosis 13 (OMIM:612712)
- LMBRD1: methylmalonic aciduria and homocystinuria type cblF (OMIM:277380, 1/12)
- ABCA4: cone-rod dystrophy 3 (OMIM:604116, 1/12)
- TACSTD2: gelatinous drop-like corneal dystrophy (OMIM:204870)
- CTSD (cathepsin D): neuronal ceroid lipofuscinosis 10 (OMIM:610127, 1/1)
- POLD1: immunodeficiency 120 (OMIM:620836, 2/3)
- KCNH2: long QT syndrome 2 (OMIM:613688, 1/4)
- SLC13A3: leukoencephalopathy, acute reversible, with increased urinary alpha-ketoglutarate (OMIM:618384, 1/2)
- FECH: protoporphyria, erythropoietic, 1 (OMIM:177000)
- CHP1: spastic ataxia 9, autosomal recessive (OMIM:618438, 1/2)
- TMEM126B: mitochondrial complex I deficiency, nuclear type 29 (OMIM:618250, 1/3)
- GALC: Krabbe disease (OMIM:245200, 4/30)
- STAT1: autoimmune enteropathy and endocrinopathy - susceptibility to chronic infections syndrome (OMIM:614162, 1/5); Mendelian susceptibility to mycobacterial diseases due to partial STAT1 deficiency (OMIM:614892, 1/2)
- MOCS3: Molybdenum cofactor deficiency, type B2 (OMIM:621373, 1/1)
- CALM1: long QT syndrome 14 (OMIM:616247, 1/1); catecholaminergic polymorphic ventricular tachycardia 4 (OMIM:614916, 3/7)
- FA2H: hereditary spastic paraplegia 35 (OMIM:612319, 7/9)
- IL36RN (interleukin 36 receptor antagonist): psoriasis 14, pustular (OMIM:614204, 4/14)
- ARL6IP1: hereditary spastic paraplegia 61 (OMIM:615685, 2/2)
- ATP2B1: intellectual developmental disorder, autosomal dominant 66 (OMIM:619910, 1/12)
- USP48 (ubiquitin specific peptidase 48): hearing loss, autosomal dominant 85 (OMIM:620227, 1/8)
- IRF2BPL: neurodevelopmental disorder with regression, abnormal movements, loss of speech, and seizures (OMIM:618088, 3/7)
- ASPH: facial dysmorphism-lens dislocation-anterior segment abnormalities-spontaneous filtering blebs syndrome (OMIM:601552, 3/4)
- TK2: mitochondrial DNA depletion syndrome, myopathic form (OMIM:609560, 1/4)
- BTK: Bruton-type agammaglobulinemia (OMIM:300755, 13/43)
- EIF2B4: leukoencephalopathy with vanishing white matter 4 (OMIM:620314, 1/2)
- IL11RA: craniosynostosis and dental anomalies (OMIM:614188, 2/2)
- NOTCH3: autosomal recessive cerebral arteriopathy with subcortical infarcts and leukoencephalopathy 1 (OMIM:621295, 9/18)
- RFXANK: MHC class II deficiency 2 (OMIM:620815, 3/16)
- SLC38A3: developmental and epileptic encephalopathy 102 (OMIM:619881, 1/10)
- TULP3: hepatorenocardiac degenerative fibrosis (OMIM:619902, 5/15)
- STAT4: disabling pansclerotic morphea of childhood (OMIM:620443, 4/4)
- PDSS1: deafness-encephaloneuropathy-obesity-valvulopathy syndrome (OMIM:614651, 2/2)
- MOCOS: xanthinuria type II (OMIM:603592, 1/5)
- PDZD7: hearing loss, autosomal recessive 57 (OMIM:618003)
- GOSR2: muscular dystrophy, congenital, with or without seizures (OMIM:620166, 1/2); progressive myoclonic epilepsy type 6 (OMIM:614018, 6/6)
- ATP6V1A: developmental and epileptic encephalopathy 93 (OMIM:618012, 1/4)
- HYAL1: mucopolysaccharidosis type 9 (OMIM:601492, 1/3)
- RIPOR2: autosomal dominant nonsyndromic hearing loss 21 (OMIM:607017, 2/41)
- FZR1: developmental and epileptic encephalopathy 109 (OMIM:620145, 2/3)
- TPK1: childhood encephalopathy due to thiamine pyrophosphokinase deficiency (OMIM:614458, 3/5)
- NDRG1: Charcot-Marie-Tooth disease type 4D (OMIM:601455, 3/3)
- PHKB: glycogen storage disease IXb (OMIM:261750)
- KPTN (kaptin, actin binding protein): macrocephaly-developmental delay syndrome (OMIM:615637, 1/2)
- PIK3R1: immunodeficiency 36 with lymphoproliferation (OMIM:616005, 1/4)
- NYX: congenital stationary night blindness 1A (OMIM:310500, 5/5)
- MYH7 (myosin heavy chain 7): MYH7-related skeletal myopathy (OMIM:160500); myopathy, myosin storage, autosomal dominant (OMIM:608358, 3/3); dilated cardiomyopathy 1S (OMIM:613426, 3/42)
- POLRMT: combined oxidative phosphorylation deficiency 55 (OMIM:619743, 3/8)
- FDXR: multiple mitochondrial dysfunctions syndrome 9B (OMIM:620887, 12/22); auditory neuropathy-optic atrophy syndrome (OMIM:617717, 3/8)
- ATP1A3: developmental and epileptic encephalopathy 99 (OMIM:619606, 4/16); dystonia 12 (OMIM:128235, 1/11); cerebellar ataxia-areflexia-pes cavus-optic atrophy-sensorineural hearing loss syndrome (OMIM:601338, 6/11)
- RYR1 (ryanodine receptor 1): congenital multicore myopathy with external ophthalmoplegia (OMIM:255320, 1/17); King Denborough syndrome (OMIM:619542, 1/4)
- FLNA: Melnick-Needles syndrome (OMIM:309350, 1/1)
- EIF2AK2: dystonia 33 (OMIM:619687, 6/11)
- VAC14 (VAC14 component of PIKFYVE complex): striatonigral degeneration, childhood-onset (OMIM:617054, 2/2)
- NFKB2 (nuclear factor kappa B subunit 2): immunodeficiency, common variable, 10 (OMIM:615577, 4/4)
- MAD1L1: mosaic variegated aneuploidy syndrome 7 with inflammation and tumor predisposition (OMIM:620189, 1/1)
- DAP3: Perrault syndrome 7 (OMIM:621101, 2/2)
- FGB: congenital afibrinogenemia (OMIM:202400, 4/13)
- NDUFC2: mitochondrial complex I deficiency, nuclear type 36 (OMIM:619170, 1/3)
- USP53: cholestasis, progressive familial intrahepatic, 7, with or without hearing loss (OMIM:619658, 1/7)
- SCN2A: developmental and epileptic encephalopathy, 11 (OMIM:613721, 1/1)
- ACP5: Spondyloenchondrodysplasia with immune dysregulation (OMIM:607944, 2/4)
- TICAM1: encephalopathy, acute, infection-induced (herpes-specific), susceptibility to, 6 (OMIM:614850, 3/3)
- DNM1L: encephalopathy, lethal, due to defective mitochondrial peroxisomal fission 1 (OMIM:614388, 3/3)
- DNM2: autosomal dominant centronuclear myopathy (OMIM:160150, 3/4)
- GUCY1A1 (guanylate cyclase 1 soluble subunit alpha 1): Moyamoya disease with early-onset achalasia (OMIM:615750, 5/9)
- TBC1D2B: neurodevelopmental disorder with seizures and gingival overgrowth (OMIM:619323, 3/3)
- HGSNAT: mucopolysaccharidosis type 3C (OMIM:252930, 6/8); retinitis pigmentosa 73 (OMIM:616544, 2/6)
- DYM: Smith-McCort dysplasia 1 (OMIM:607326, 1/1); Dyggve-Melchior-Clausen disease (OMIM:223800, 1/1)
- PIDD1: intellectual developmental disorder, autosomal recessive 75, with neuropsychiatric features and variant lissencephaly (OMIM:619827, 2/9)
- ORAI1: myopathy, tubular aggregate, 2 (OMIM:615883, 4/5)
- MPZL2: hearing loss, autosomal recessive 111 (OMIM:618145)
- RTN4IP1 (reticulon 4 interacting protein 1): optic atrophy 10 with or without ataxia, impaired intellectual development, and seizures (OMIM:616732)
- CBLB: autoimmune disease, multisystem, infantile-onset, 3 (OMIM:620430, 2/3)
- KLHL20: neurodevelopmental disorder with early-onset seizures, facial dysmorphism, and behavioral abnormalities (OMIM:621390, 2/9)
- EMILIN1: neuronopathy, distal hereditary motor, autosomal dominant 10 (OMIM:620080, 4/4)
- BFSP1: cataract 33 (OMIM:611391, 1/11)
- HAVCR2: subcutaneous panniculitis-like T-cell lymphoma (OMIM:618398, 1/16)
- AEBP1: Ehlers-Danlos syndrome, classic-like, 2 (OMIM:618000, 1/2)
- AIFM1: X-linked hereditary sensory and autonomic neuropathy with hearing loss (OMIM:300614, 16/16); spondyloepimetaphyseal dysplasia, Bieganski type (OMIM:300232, 7/7)
- TBC1D32: retinitis pigmentosa 100 (OMIM:621280, 1/3)
- SYNE2: Emery-Dreifuss muscular dystrophy 5, autosomal dominant (OMIM:612999)
- PPP1R13L: arrhythmogenic cardiomyopathy with variable ectodermal abnormalities (OMIM:620519, 7/13)
- SEC23B: congenital dyserythropoietic anemia type 2 (OMIM:224100, 4/33)
- HABP2: thrombophilia due to thrombin defect (OMIM:188050)
- ECM1: lipoid proteinosis (OMIM:247100, 2/8)
- TMEM63C: spastic paraplegia 87, autosomal recessive (OMIM:619966, 2/7)
- SH3BP2: cherubism (OMIM:118400, 4/24)
- ABCB6: dyschromatosis universalis hereditaria 3 (OMIM:615402)
- RHOBTB2: developmental and epileptic encephalopathy, 64 (OMIM:618004, 1/10)
- VPS13D: autosomal recessive cerebellar ataxia-saccadic intrusion syndrome (OMIM:607317, 2/12)
- B4GALNT1 (beta-1,4-N-acetyl-galactosaminyltransferase 1): hereditary spastic paraplegia 26 (OMIM:609195, 9/18)
- IFT43: retinitis pigmentosa 81 (OMIM:617871, 4/4)
- SLC19A2: thiamine-responsive megaloblastic anemia syndrome (OMIM:249270, 3/7)
- PNPT1: autosomal recessive nonsyndromic hearing loss 70 (OMIM:614934, 3/3)
- NMNAT1: Leber congenital amaurosis 9 (OMIM:608553, 1/9)
- POLR3B: leukodystrophy, hypomyelinating, 8, with or without oligodontia and/or hypogonadotropic hypogonadism (OMIM:614381, 7/7); leukodystrophy, hypomyelinating, 7, with or without oligodontia and/or hypogonadotropic hypogonadism (OMIM:607694, 6/19); Charcot-Marie-Tooth disease, demyelinating, IIA 1I (OMIM:619742, 2/6)
- TPM1: dilated cardiomyopathy 1Y (OMIM:611878, 1/10)
- KERA: cornea plana 2 (OMIM:217300, 4/4)
- HINT1: Gamstorp-Wohlfart syndrome (OMIM:137200, 4/50)
- ADCY3: body mass index quantitative trait locus 19 (OMIM:617885)
- COX6A1: Charcot-Marie-Tooth disease recessive intermediate D (OMIM:616039, 3/3)
- DNASE1L3: autosomal systemic lupus erythematosus type 16 (OMIM:614420, 9/17)
- CHCHD10 (coiled-coil-helix-coiled-coil-helix domain containing 10): autosomal dominant mitochondrial myopathy with exercise intolerance (OMIM:616209)
- AMN: Imerslund-Grasbeck syndrome type 2 (OMIM:618882, 8/8)
- EXOC7: neurodevelopmental disorder with seizures and brain atrophy (OMIM:619072, 3/8)
- KIF14: microcephaly 20, primary, autosomal recessive (OMIM:617914, 5/8)
- ZNF644: myopia 21, autosomal dominant (OMIM:614167, 10/10)
- CLDN19: renal hypomagnesemia 5 with ocular involvement (OMIM:248190, 2/12)
- RMRP: cartilage-hair hypoplasia (OMIM:250250, 1/42); Metaphyseal Dysplasia without Hypotrichosis (OMIM:250460, 2/2)
- TPP1: autosomal recessive spinocerebellar ataxia 7 (OMIM:609270, 6/7)
- NAXD: NAD(P)HX dehydratase deficiency (OMIM:618321, 3/6)
- HMGCR: muscular dystrophy, limb-girdle, autosomal recessive 28 (OMIM:620375, 1/1)
- PRKAG2: Wolff-Parkinson-White syndrome (OMIM:194200, 3/3)
- UBIAD1: Schnyder corneal dystrophy (OMIM:121800)
- NDUFA6: mitochondrial complex I deficiency, nuclear type 33 (OMIM:618253, 1/4)
- RORC: autosomal recessive mendelian susceptibility to mycobacterial diseases due to complete RORgamma receptor deficiency (OMIM:616622, 1/7)
- LAMP2: Danon disease (OMIM:300257, 1/2)
- ATM (ATM serine/threonine kinase): ataxia telangiectasia (OMIM:208900, 2/2)
- CXCR2: WHIM syndrome 2 (OMIM:619407, 4/4)
- PMPCB: multiple mitochondrial dysfunctions syndrome 6 (OMIM:617954, 1/5)
- NLRP1: corneal intraepithelial dyskeratosis-palmoplantar hyperkeratosis-laryngeal dyskeratosis syndrome (OMIM:615225, 1/1)
- SMPX: hearing loss, X-linked 4 (OMIM:300066)
- TBX18: congenital anomalies of kidney and urinary tract 2 (OMIM:143400, 1/12)
- TRAC: TCR-alpha-beta-positive T-cell deficiency (OMIM:615387, 1/2)
- ADGRV1: febrile seizures, familial, 4 (OMIM:604352)
- SEC61A1: immunodeficiency, common variable, 15 (OMIM:620670, 4/10); hyperuricemic nephropathy, familial juvenile type 4 (OMIM:617056, 2/4)
- IGHM: autosomal recessive agammaglobulinemia 1 (OMIM:601495, 7/19)
- DHX38: retinitis pigmentosa 84 (OMIM:618220, 4/4)
- SMAD4: juvenile polyposis/hereditary hemorrhagic telangiectasia syndrome (OMIM:175050, 3/13); Myhre syndrome (OMIM:139210, 1/1)
- CILK1 (ciliogenesis associated kinase 1): Cranioectodermal dysplasia 6 (OMIM:621337, 3/5); juvenile myoclonic epilepsy 10 (OMIM:617924, 1/13)
- PTCRA: immunodeficiency 126, susceptibility to (OMIM:620931, 1/9)
- TAP2: MHC CLASS I DEFICIENCY 2 (OMIM:620813, 3/3)
- TPM4: bleeding disorder, platelet-type, 25 (OMIM:620486, 3/3)
- PI4KA: Gastrointestinal Defects and Immunodeficiency Syndrome 2 (OMIM:619708, 2/14)
- GCH1: dystonia 5 (OMIM:128230)
- LZTR1: Noonan syndrome 2 (OMIM:605275, 1/18)
- PRDX1: methylmalonic aciduria and homocystinuria type cblC (OMIM:277400, 11/172)
- FCGR2A: cystic fibrosis (OMIM:219700, 1/7)
- IFIH1: Singleton-Merten syndrome 1 (OMIM:182250, 7/11)
- KIF12: cholestasis, progressive familial intrahepatic, 8 (OMIM:619662, 1/6)
- MCTS1: immunodeficiency 118 (OMIM:301115, 1/5)
- AFG2B: hearing loss, autosomal recessive 119 (OMIM:619615, 2/3)
- TIAM1: neurodevelopmental disorder with language delay and seizures (OMIM:619908, 3/5)
- COL4A3: Alport syndrome 3b, autosomal recessive (OMIM:620536, 2/6)
- SLC25A19: progressive demyelinating neuropathy with bilateral striatal necrosis (OMIM:613710, 2/4)
- RTN2: neuronopathy, distal hereditary motor, autosomal recessive 11, with spasticity (OMIM:620854, 9/13)
- DAB1: spinocerebellar ataxia type 37 (OMIM:615945, 2/30)
- FLVCR1: neurodevelopmental disorder with microcephaly, absent speech, and hypotonia (OMIM:621060, 9/30); posterior column ataxia-retinitis pigmentosa syndrome (OMIM:609033)
- SGCG: autosomal recessive limb-girdle muscular dystrophy type 2C (OMIM:253700, 17/20)
- ADPRS: neurodegeneration, childhood-onset, stress-induced, with variable ataxia and seizures (OMIM:618170, 16/16)
- MTRFR: combined oxidative phosphorylation defect type 7 (OMIM:613559, 3/3)
- ZFYVE19: cholestasis, progressive familial intrahepatic, 9 (OMIM:619849, 4/9)
- CLCN1: myotonia congenita, autosomal recessive (OMIM:255700, 12/12); myotonia congenita, autosomal dominant (OMIM:160800)
- GBF1: Charcot-Marie-Tooth Disease, axonal, type 2GG (OMIM:606483, 1/7)
- THPO: congenital amegakaryocytic thrombocytopenia 2 (OMIM:620481, 2/5)
- AGPAT2: congenital generalized lipodystrophy type 1 (OMIM:608594, 1/8)
- CRAT: neurodegeneration with brain iron accumulation 8 (OMIM:617917, 1/1)
- ALDH5A1: succinic semialdehyde dehydrogenase deficiency (OMIM:271980, 7/14)
- ANK1: hereditary spherocytosis type 1 (OMIM:182900, 1/13)
- CARMIL2: severe combined immunodeficiency due to CARMIL2 deficiency (OMIM:618131, 5/7)
- CFL2: nemaline myopathy 7 (OMIM:610687, 2/2)
- HS6ST2: Paganini-Miozzo syndrome (OMIM:301025, 2/2)
- AGR2: respiratory infections, recurrent, and failure to thrive with or without diarrhea (OMIM:620233, 2/13)
- JAM2: basal ganglia calcification, idiopathic, 1 (OMIM:213600, 2/8)
- EPRS1: leukodystrophy, hypomyelinating, 15 (OMIM:617951, 1/4)
- IRF7: immunodeficiency 39 (OMIM:616345, 1/1)
- GRXCR2: autosomal recessive nonsyndromic hearing loss 101 (OMIM:615837, 3/3)
- FCSK: congenital disorder of glycosylation with defective fucosylation 2 (OMIM:618324, 2/2)
- IL17RC: candidiasis, familial, 9 (OMIM:616445, 1/3)
- SLC20A2 (solute carrier family 20 member 2): basal ganglia calcification, idiopathic, 1 (OMIM:213600, 2/8)
- DAW1: ciliary dyskinesia, primary, 52 (OMIM:620570, 3/4)
- GMPPB: muscular dystrophy-dystroglycanopathy (congenital with brain and eye anomalies), type A14 (OMIM:615350, 2/8); autosomal recessive limb-girdle muscular dystrophy type 2T (OMIM:615352, 2/3)
- CCDC39: primary ciliary dyskinesia 14 (OMIM:613807, 2/11)
- NAGLU: mucopolysaccharidosis type 3B (OMIM:252920, 8/16)
- HMGCS1: congenital myopathy 28 (OMIM:621433, 4/4)
- GAA (alpha glucosidase): Pompe disease, late-onset (OMIM:621314, 3/9)
- GEMIN5: neurodevelopmental disorder with cerebellar atrophy and motor dysfunction (OMIM:619333, 1/29)
- MMP14: Winchester syndrome (OMIM:277950, 1/2)
- SLC6A19: Hartnup disease (OMIM:234500, 1/1)
- CUX2: developmental and epileptic encephalopathy, 67 (OMIM:618141, 3/9)
- WDR62: microcephaly 2, primary, autosomal recessive, with or without cortical malformations (OMIM:604317, 1/9)
- C3: atypical hemolytic-uremic syndrome with C3 anomaly (OMIM:612925, 3/14); complement component 3 deficiency (OMIM:613779, 1/1)
- ALG2: congenital myasthenic syndrome 14 (OMIM:616228, 3/5); congenital disorder of glycosylation, type Ii (OMIM:607906, 1/3)
- WT1 (WT1 transcription factor): nephrotic syndrome type 4 (OMIM:256370)
- CPAMD8: anterior segment dysgenesis 8 (OMIM:617319)
- CLCNKB: Bartter disease type 3 (OMIM:607364, 3/17)
- NDUFA1: mitochondrial complex I deficiency, nuclear type 12 (OMIM:301020, 3/3)
- KMT2B: dystonia 28, childhood-onset (OMIM:617284, 2/6)
- CRB2: focal segmental glomerulosclerosis 9 (OMIM:616220, 2/4)
- SLC19A3: biotin-responsive basal ganglia disease (OMIM:607483, 3/3)
- POLR1C: leukodystrophy, hypomyelinating, 11 (OMIM:616494, 4/8)
- MMP2: multicentric osteolysis, nodulosis, and arthropathy (OMIM:259600, 1/5)
- SSBP1: optic atrophy 13 with retinal and foveal abnormalities (OMIM:165510, 8/18)
- OSMR: amyloidosis, primary localized cutaneous, 1 (OMIM:105250, 16/16)
- CFB: complement factor b deficiency (OMIM:615561)
- SOCS1: autoinflammatory syndrome with immunodeficiency (OMIM:619375, 4/10)
- TRDN: catecholaminergic polymorphic ventricular tachycardia 1 (OMIM:604772, 2/4); catecholaminergic polymorphic ventricular tachycardia 5 (OMIM:615441, 1/3)
- HAX1: Kostmann syndrome (OMIM:610738, 1/6)
- ICOS: immunodeficiency, common variable, 1 (OMIM:607594, 2/5)
- SMPD1 (sphingomyelin phosphodiesterase 1): Niemann-Pick disease type B (OMIM:607616, 1/15)
- SAMHD1: Aicardi-Goutieres syndrome 5 (OMIM:612952, 2/16); chilblain lupus 2 (OMIM:614415, 1/2)
- CD3E: immunodeficiency 18 (OMIM:615615, 1/1)
- ICOSLG: immunodeficiency 119 (OMIM:620825, 1/1)
- DBT: maple syrup urine disease type 2 (OMIM:620699, 1/2)
- GIMAP5 (GTPase, IMAP family member 5): portal hypertension, noncirrhotic, 2 (OMIM:619463, 1/5)
- CWC27: metaphyseal chondrodysplasia-retinitis pigmentosa syndrome (OMIM:250410, 1/8)
- MSX1: tooth agenesis, selective, 1 (OMIM:106600)
- EDAR: ectodermal dysplasia 10B, hypohidrotic/hair/tooth type, autosomal recessive (OMIM:224900, 1/1)
- PMM2: PMM2-congenital disorder of glycosylation (OMIM:212065, 1/3)
- AARS2: leukoencephalopathy, progressive, with ovarian failure (OMIM:615889, 1/6)
- RPE65: retinitis pigmentosa 20 (OMIM:613794)
- MYT1L: intellectual developmental disorder, autosomal dominant 39 (OMIM:616521, 1/1)
- ATP11A: hearing loss, autosomal dominant 84 (OMIM:619810)
- OPA1: Behr syndrome (OMIM:210000, 5/6); optic atrophy with or without deafness, ophthalmoplegia, myopathy, ataxia, and neuropathy (OMIM:125250, 1/1)
- DGKE: immunoglobulin-mediated membranoproliferative glomerulonephritis (OMIM:615008, 5/9)
- APC2: intellectual developmental disorder, autosomal recessive 74 (OMIM:617169, 1/1)
- SYT14: autosomal recessive spinocerebellar ataxia 11 (OMIM:614229, 2/2)
- IFT140 (intraflagellar transport 140): short-rib thoracic dysplasia 9 with or without polydactyly (OMIM:266920, 2/10); retinitis pigmentosa 80 (OMIM:617781, 2/9)
- CISD2: Wolfram syndrome 2 (OMIM:604928, 2/13)
- UBAP2L: neurodevelopmental disorder with impaired language, behavioral abnormalities, and dysmorphic facies (OMIM:620494, 10/24)
- LOXL3: myopia 28, autosomal recessive (OMIM:619781, 2/2)
- COPB2 (coat protein complex I subunit beta 2): osteoporosis, childhood- or juvenile-onset, with developmental delay (OMIM:619884, 3/4)
- KCNJ11: maturity-onset diabetes of the young type 13 (OMIM:616329, 1/4); diabetes mellitus, transient neonatal, 3 (OMIM:610582, 1/4)
- SGCD (sarcoglycan delta): autosomal recessive limb-girdle muscular dystrophy type 2F (OMIM:601287, 2/2)
- SYNE4: autosomal recessive nonsyndromic hearing loss 76 (OMIM:615540)
- PIGH: glycosylphosphatidylinositol biosynthesis defect 17 (OMIM:618010, 2/2)
- ISCU: hereditary myopathy with lactic acidosis due to ISCU deficiency (OMIM:255125, 1/1)
- FGFR1: osteoglophonic dysplasia (OMIM:166250, 1/2)
- ERF (ETS2 repressor factor): craniosynostosis 4 (OMIM:600775, 1/2)
- ITPR3: immunodeficiency 133 (OMIM:621254, 2/9); Charcot-Marie-Tooth disease, demyelinating, type 1J (OMIM:620111, 1/3)
- GYG1: polyglucosan body myopathy type 2 (OMIM:616199, 1/7)
- RAF1: dilated cardiomyopathy 1NN (OMIM:615916, 3/10)
- GBA1: Gaucher disease type III (OMIM:231000)
- DOCK11: autoinflammatory disease, multisystem, with immune dysregulation, X-linked (OMIM:301109, 3/12)
- AAAS (aladin WD repeat nucleoporin): triple-A syndrome (OMIM:231550, 4/14)
- IMPDH1: retinitis pigmentosa 10 (OMIM:180105, 1/1)
- FTSJ1: intellectual developmental disorder, X-linked 9 (OMIM:309549)
- CFI (complement factor I): complement factor I deficiency (OMIM:610984, 1/2); atypical hemolytic-uremic syndrome with I factor anomaly (OMIM:612923, 1/3)
- SLC52A3: Brown-Vialetto-van Laere syndrome 1 (OMIM:211530, 2/9)
- PPP2CA: Houge-Janssens syndrome 3 (OMIM:618354, 2/9)
- TANGO2: recurrent metabolic encephalomyopathic crises-rhabdomyolysis-cardiac arrhythmia-intellectual disability syndrome (OMIM:616878, 8/15)
- HSD11B2: apparent mineralocorticoid excess (OMIM:218030)
- TCF4: Pitt-Hopkins syndrome (OMIM:610954, 1/5)
- CASR: autosomal dominant hypocalcemia 1 (OMIM:601198, 5/7)
- UMOD: familial juvenile hyperuricemic nephropathy type 1 (OMIM:162000, 5/15)
- CHRNA2: autosomal dominant nocturnal frontal lobe epilepsy 4 (OMIM:610353, 1/10)
- SNF8: neurodevelopmental disorder plus optic atrophy (OMIM:620784, 2/4)
- CACNG2: intellectual developmental disorder, autosomal dominant 10 (OMIM:614256, 1/1)
- RYR2: catecholaminergic polymorphic ventricular tachycardia 1 (OMIM:604772, 2/4)
- PLP1: hereditary spastic paraplegia 2 (OMIM:312920, 5/10)
- IRF8: Mendelian susceptibility to mycobacterial diseases due to partial IRF8 deficiency (OMIM:614893, 2/2)
- PEX13: peroxisome biogenesis disorder 11B (OMIM:614885, 1/1)
- LAGE3: Galloway-Mowat syndrome 2, X-linked (OMIM:301006, 1/3)
- POLR3A: leukodystrophy, hypomyelinating, 7, with or without oligodontia and/or hypogonadotropic hypogonadism (OMIM:607694, 6/19)
- BICD2: autosomal dominant childhood-onset proximal spinal muscular atrophy with contractures (OMIM:615290, 9/12)
- CALM2: long QT syndrome 15 (OMIM:616249, 3/5)
- MPV17: mitochondrial DNA depletion syndrome 6 (hepatocerebral type) (OMIM:256810, 4/23)
- LAMB2: LAMB2-related infantile-onset nephrotic syndrome (OMIM:614199, 3/9)
- LRIG2: urofacial syndrome 2 (OMIM:615112, 1/5)
- MUSK: congenital myasthenic syndrome 4C (OMIM:608931, 1/1); congenital myasthenic syndrome 9 (OMIM:616325, 6/6)
- SCAF4: Fliedner-Zweier syndrome (OMIM:620511, 1/1)
- COQ8A: autosomal recessive ataxia due to ubiquinone deficiency (OMIM:612016, 1/2)
- GPR101 (G protein-coupled receptor 101): Chromosome Xq26.3 Duplication Syndrome (OMIM:300942)
- TRAF3: immunodeficiency 132B (OMIM:621096, 11/12); immunodeficiency 132A (OMIM:614849, 1/1)
- PTPRQ: hearing loss, autosomal dominant 73 (OMIM:617663, 1/7)
- RETREG1: neuropathy, hereditary sensory and autonomic, type 2B (OMIM:613115, 4/4)
- EMD (emerin): Emery-Dreifuss muscular dystrophy 1, X-linked (OMIM:310300)
- CYP11B1: glucocorticoid-remediable aldosteronism (OMIM:103900)
- LEP: obesity due to congenital leptin deficiency (OMIM:614962, 2/2)
- ALG10B: long QT syndrome 2 (OMIM:613688, 1/4)
- MEGF10 (multiple EGF like domains 10): congenital myopathy 10B (OMIM:620249, 2/2)
- BTD: biotinidase deficiency (OMIM:253260)
- PRDM12 (PR/SET domain 12): congenital insensitivity to pain-hypohidrosis syndrome (OMIM:616488, 1/18)
- FBLN5: Charcot-Marie-Tooth disease, demyelinating, IIA 1H (OMIM:619764, 2/15); macular degeneration, age-related, 3 (OMIM:608895, 2/18)
- KCTD17: myoclonic dystonia 26 (OMIM:616398, 2/8)
- STAT2: primary immunodeficiency with post-measles-mumps-rubella vaccine viral infection (OMIM:616636, 2/5)
- NDST1 (N-deacetylase and N-sulfotransferase 1): intellectual developmental disorder, autosomal recessive 46 (OMIM:616116, 7/8)
- HARS1: Usher syndrome type 3B (OMIM:614504, 3/3)
- PANK4: cataract 49 (OMIM:619593, 4/7)
- CD164 (CD164 molecule): autosomal dominant nonsyndromic hearing loss 66 (OMIM:616969)
- RAD51: mirror movements 2 (OMIM:614508)
- KCNH5: developmental and epileptic encephalopathy 112 (OMIM:620537, 1/17)
- CYP2U1: hereditary spastic paraplegia 56 (OMIM:615030, 4/7)

Phenotype: Childhood onset
Onset of disease at the age of between 1 and 5 years.
Identifier: HP:0011463
Synonyms: Symptoms begin in childhood
Parent terms: is a Pediatric onset
